Organism: Escherichia coli K-12
Source: Gene Ontology annotations
Aspect: biological process
Evidence codes: IBA biological aspect of ancestor; IMP mutant phenotype

Genes annotated directly (4):
- hcp (protein S-nitrosylase): acts upstream of or within, IMP PMID:26879449 | involved in, IBA
- hmp: involved in, IBA
- norV: acts upstream of or within, IMP PMID:11751865
- norW (NADH:flavorubredoxin reductase): acts upstream of or within, IMP PMID:11751865

GO term: nitric oxide catabolic process
The chemical reactions and pathways resulting in the breakdown of nitric oxide, nitrogen monoxide (NO), a colorless gas only slightly soluble in water.
Identifier: GO:0046210
Synonyms: nitric oxide breakdown; nitric oxide catabolism; nitric oxide degradation
Parent terms: is a catabolic process; is a nitric oxide metabolic process
